Transcription factor: ZNF570 (zinc finger protein 570)
Species: Homo sapiens
Database: ChEA3 tissue library, fibroblast
Content: genes co-expressed with the factor in samples of this tissue

Co-expressed genes (300):
ZDHHC15, LLNLF-187D8.1, MOGAT3, MARVELD3, U2AF1L4, ZNF397, PDE11A, LANCL3, KIAA1210, SPATA17, CNR2, MIA2, CD226, ZNF268, TTC39C, HIF3A, KLHL30, STRIP2, SPATA4, TRIM72, PGBD4, TRIM41, ZNF70, BTBD7P1, PER2,
ZNF333, DNASE1, XKR4, AC000367.1, BCDIN3D, CCR4, ZNF527, PPM1N, RBFOX3, SLC3A1, C16orf54, DCUN1D3, LRRC37A, RP5-994D16.11, SLC26A4, TOX4, SULT1A1, ZNF578, RP11-111M22.2, RSRC1, ZNG1E, CRPPA, PCDHB1, ARHGEF26, RSKR,
TNFRSF25, GPLD1, RGS9, ZBTB20, ARID3A, EFR3B, EFCAB11, SLITRK5, FBXL17, RP11-113I24.1, RP11-44M6.3, ZNF506, TIPE1, SYT14, STK31, RP11-93O17.2, ZNF652, HMGN1P14, RBM22P2, RP1-34L19.1, SLITRK4, SLC36A2, FFAR2, ZNF100, PRKN,
ZNF280B, ZSWIM1, CNKSR2, LIPH, ERCC4, AMER3, SCUBE1, DPP6, ZNF891, TIMM50, PTAFR, RP11-334E6.2, TNFRSF13C, CFAP157, ZNF546, FAM184B, SHOX, TIAL1, C10orf67, FGF8, CACNA1A, DENND4A, HNRNPA1P40, KCNMB1, MTHFD2P1,
GPR85, SUZ12P1, MPZL3, KLHL33, KCNJ3, ZYG11A, SLC41A2, GCNT3, SRCIN1, ZNF320, ERBB3, GPALPP1, RP11-503N18.5, UBTFL9, SLC30A7, ADNP, RAD52, CACNA1D, CDC42SE2, GPATCH2, CCDC180, CADPS, PTGIR, RRN3P3, SH2D3A,
GJD2, LTB4R, GDPGP1, RP11-473P24.2, RAD51C, SLC29A4, EMP2, NMD3, DAAM1, FAM110B, CFAP107, PIAS2, PRCP, RAB12, CARD8, GPR35, GRM3, PAK3, PCDH17, HAUS5, CCNC, PIGX, MIR1915HG, PCDH9, MYOG,
PPIL6, CHST6, FAM234B, ANKS1B, RP11-43P5.1, PLD5, IL5RA, CCNB3P1, DR1, STARD9, HOMER2, GRIN2A, RHD, MYH7B, KCNJ15, ADH6, H2BC26, METTL2A, ITGAX, ELAVL3, SHROOM1, WNT3, NKX3-1, RNASEH2B, RP11-451G4.2,
HNRNPA1P54, FGF12, ICA1L, ZNF26, PDZD7, PRRT2, FMR1, LRRC4C, FGF18, RPGRIP1, TRPM4, NOG, PAN3, NEUROD1, EYA1, PDGFA, FBXO48, COMMD4, GP2, MRPS23, RAB2B, USF1, NEK5, CELF4, COL19A1,
TMEM144, CACNA1E, PPARA, DCLRE1C, STXBP4, ZC2HC1C, BROX, MS4A2, KSR2, CDC20B, MIX23, HTN1, DNMT3A, TTC7B, LGI1, TRIM38, METTL16, ACSF3, TNRC6B, ZBTB25, ITPRIPL1, DAW1, CD47, LDB3, CDKAL1,
SRGAP2B, EMX2, ELAPOR1, OCLN, ABHD18, AL513523.1, AL513523.2, SLC35F1, RBM23, CHST5, STAG2, PAX5, CD3G, TMEM68, PCNX2, BTN3A2, GPR83, SFI1, HDHD3, SDC3, TNFRSF9, MON1B, NOX4, REXO1L1P, FAM124A,
ENTPD1, AC083899.1, IYD, COA6, CTSLP2, NPFFR1, FILIP1, PLEKHA3, MGAT4C, RNFT2, RP11-617J18.1, SLCO2B1, ZBTB8B, LYPD4, KXD1, ZNF200, VRK3, ATP1B2, ANKRD13D, NOCT, CFAP221, BAG4, HTATSF1P1, MS4A10, LPIN3,
ZNF66, PAX1, SLC25A48, RNF122, NLRP12, AC073055.2, CEP41, BTBD9, SPMIP5, CDKL1, ZNF483, CEBPZOS, AC008072.1, CYP1A2, FAR2P1, UGT2A1, GPR157, RP11-38O23.4, MYO9A, AC091493.1, MDGA2, RPS3AP46, CADM2, FER1L5, ABCD4
